# DPF2

Organism: Homo sapiens
Source: Harmonizome dataset NURSA Protein-Protein Interactions
Set type: interacting protein
Association: protein-protein associations by co-occurrence of proteins in complexes recovered using IP-MS
Measurement: protein complex by immuno-precipitation followed by mass spectrometry

D4, zinc and double PHD fingers family 2. The protein encoded by this gene is a member of the d4 domain family, characterized by a zinc finger-like structural motif. This protein functions as a transcription factor which is necessary for the apoptotic response following deprivation of survival factors. It likely serves a regulatory role in rapid hematopoietic cell growth and turnover. This gene is considered a candidate gene for multiple endocrine neoplasia type I, an inherited cancer syndrome involving multiple parathyroid, enteropancreatic, and pituitary tumors. [provided by RefSeq, Jul 2008] (NCBI Entrez Gene Database, 5977)

Genes (9):
- SMARCD1 (SWI/SNF related BAF chromatin remodeling complex subunit D1)
- SMARCD2 (SWI/SNF related BAF chromatin remodeling complex subunit D2)
- ARID1A (AT-rich interaction domain 1A)
- SMARCC1 (SWI/SNF related BAF chromatin remodeling complex subunit C1)
- SMARCA2 (SWI/SNF related BAF chromatin remodeling complex subunit ATPase 2)
- BCL7C (BAF chromatin remodeling complex subunit BCL7C)
- ARID1B (AT-rich interaction domain 1B)
- SMARCE1 (SWI/SNF related BAF chromatin remodeling complex subunit E1)
- SMARCB1 (SWI/SNF related BAF chromatin remodeling complex subunit B1)

Link: http://www.ncbi.nlm.nih.gov/gene/5977
